GO term: acireductone synthase activity
Species: Bos taurus
Database: Gene Ontology annotations
Description: Catalysis of the reactions:5-methylsulfanyl-2,3-dioxopentyl phosphate + H2O = 1,2-dihydroxy-5-(methylsulfanyl)pent-1-en-3-one + phosphate.
Identifier: GO:0043874
Parent terms: is a phosphatase activity
Aspect: molecular function
Evidence codes: IBA biological aspect of ancestor; IEA electronic annotation; ISS sequence or structural similarity

Genes annotated directly (1):
- ENOPH1 (enolase-phosphatase 1): enables, IEA; ISS; IBA
